Disease: root caries
Species: Homo sapiens
Database: Alliance of Genome Resources disease annotations
Description: Dental caries involving the tooth root, cementum, or cervical area of the tooth.
Identifier: DOID:14089
Synonyms: cementum caries; Cervical Caries; Cervical Cary; dental caries of root surface
Parent terms: is a dental caries
Evidence codes: IEP expression pattern

Associated genes (1):
- ALB (albumin): marker, IEP PMID:17959907
